Organism: Aspergillus nidulans FGSC A4
Source: Gene Ontology annotations
Aspect: biological process
Evidence codes: IEA electronic annotation

Genes annotated directly (1):
- ANIA_02564 (pyridoxal phosphate-dependent aminotransferase): involved in, IEA

GO term: ethylene biosynthetic process
The chemical reactions and pathways resulting in the formation of ethylene (C2-H4, ethene), a simple hydrocarbon gas that can function in plants as a growth regulator.
Identifier: GO:0009693
Synonyms: ethene biosynthesis; ethene biosynthesis from L-methionine; ethene biosynthetic process; ethene biosynthetic process from L-methionine; ethylene anabolism; ethylene biosynthesis
Parent terms: is a ethylene metabolic process; is a alkene biosynthetic process
